Organism: Rattus norvegicus
Source: miEAA, GO Annotations indirect mature

microRNAs (2):
rno-miR-29b-3p, rno-miR-124-3p

microRNA set: heterotypic cell-cell adhesion (GO:0034113)
